Disease: functional diarrhea
Species: Drosophila melanogaster
Database: Alliance of Genome Resources disease annotations
Identifier: DOID:11371
Synonyms: functional diarrhoea
Parent terms: is a diarrhea; is a colonic disease
Evidence codes: IEA electronic annotation

Associated genes (1):
- kay (kayak): marker via orthology, IEA based on Fos (Rno)
